cellular response to thyroid hormone stimulus
Rattus norvegicus, Gene Ontology annotations

A change in state or activity of a cell (in terms of movement, secretion, enzyme production, gene expression, etc.) as a result of a thyroid hormone stimulus.

Identifier: GO:0097067
Parent terms: is a cellular response to hormone stimulus; is a response to thyroid hormone
Child terms with annotated genes: cellular response to thyroxine stimulus (3)
Aspect: biological process
Evidence codes: IDA direct assay; IEA electronic annotation; IEP expression pattern; ISO sequence orthology

Genes annotated directly (12):
- Med1 (mediator complex subunit 1): involved in, IDA PMID:12034878; IEA; ISO
- Rdx (radixin): involved in, IEA; ISO
- Bmp4 (bone morphogenetic protein 4): involved in, IEP PMID:12395077
- Eif5a (eukaryotic translation initiation factor 5A): involved in, IEP PMID:22667453
- Inhbb (inhibin subunit beta B): involved in, IEP PMID:7531505
- Brd8 (bromodomain containing 8): involved in, IEA; ISO
- Ppargc1a (PPARG coactivator 1 alpha): involved in, IDA PMID:19948729; IEP PMID:23209300
- Atp1a3 (ATPase Na+/K+ transporting subunit alpha 3): involved in, IEP PMID:8944660
- Ghsr (growth hormone secretagogue receptor): involved in, IEP PMID:11207942
- Gh1 (growth hormone 1): involved in, IEP PMID:1730572
- Ctsh (cathepsin H): involved in, IEP (occurs in obsolete immortal cell line cell) PMID:21217776; IEA; ISO
- Col1a2 (collagen type I alpha 2 chain): involved in, IEP PMID:1381294

Genes annotated directly: involved in, ISO (4):
- Ctss (cathepsin S)
- Thrb (thyroid hormone receptor beta)
- Ctsl (cathepsin L)
- Ctsb (cathepsin B)

Further genes annotated to more specific terms (3):
Gclc, Gclm, L1cam
